microRNA set: 2',3'-cyclic-nucleotide 2'-phosphodiesterase activity (GO:0008663)
Species: Mus musculus
Database: miEAA, GO Annotations indirect mature

microRNAs (3):
mmu-miR-1199-5p, mmu-miR-141-3p, mmu-miR-200a-3p
